endoplasmic reticulum-golgi intermediate compartment
Homo sapiens, Harmonizome dataset COMPARTMENTS Text-mining Protein Localization Evidence Scores

A complex system of membrane-bounded compartments located between endoplasmic reticulum (ER) and the Golgi complex, with a distinctive membrane protein composition; involved in ER-to-Golgi transport. (Gene Ontology, GO_0005793)

Set type: cellular component
Association: protein-cellular component associations from automated text-mining of biomedical literature
Measurement: association by text-mining

Genes (161):
LMAN1, MCFD2, RAB2A, ERGIC2, LMAN1L, RAB1A, LMAN2, AZIN1, STX18, YIF1A, F5, CTSZ, STX5, STX17, DENND6A, CANX, COPB1, SLC35H1, GOLPH3, ZFPL1, SEC16A, TM6SF2, MMP27, MAN2A1, ARF1,
GALNT12, YIPF5, SEC24B, DDHD1, SEC22C, TMED2, TGOLN2, BCAP29, LAMP5, SNX21, NSF, CTSC, AVL9, CLN8, SEC22A, KDELR1, BCAP31, ARF4, SEC13, RAB24, SCYL1, CDSN, SEC31A, FTCD, SPHAR,
PSEN1, SEC23IP, SEC31B, LMO4, IRX2, GOLGA2, BET1, F8, DDHD2, CALR, RPN2, NAPA, IRX6, GAPDH, OSBPL9, ERP44, PIEZO1, SLC35C1, CDKN2A, WLS, CHERP, COPG2, FOXD2, NAT8, CKAP4,
CABP5, PTPN2, CABP4, ATG14, CABP2, SNX15, IRX3, SI, SURF4, PDIA2, JAML, PMP22, AHRR, SLN, TP53, HLA-B, ATP2C2, P4HB, PSEN2, ANXA4, SHMT1, DCTN2, ZIC2, DGKD, BNIP1,
SEC24A, MGAT5, NHERF2, SEC61A1, EVPL, PEG10, PI4K2A, M6PR, ARFGAP3, STX11, PLPP3, PLA2G6, COG7, STOM, INPP5B, SAR1B, ARFGAP2, SH2B3, SEC24C, TRAPPC9, BACE1, DCTN1, EBAG9, SNX3, CYTH1,
TMED10, CCT4, SEC24D, DNAJB9, NAGPA, SNX5, SLC6A1, SAR1A, NOTO, CAV1, ATP2B3, TRIP11, EPHB1, ERO1A, RTN3, GOSR2, ATF6, ITCH, IFIT1, RAB32, PIK3R4, USO1, OCA2, PEX16, CDK5R1,
XBP1, ZNF185, RER1, AATF, HAP1, INVS, ASPSCR1, HLA-A, TPPP, INPP5A, SNX9
